macrophage derived foam cell differentiation
Homo sapiens, Gene Ontology annotations

The process in which a monocyte acquires the specialized features of a foam cell. A foam cell is a type of cell containing lipids in small vacuoles and typically seen in atherosclerotic lesions, as well as other conditions.

Identifier: GO:0010742
Parent terms: is a foam cell differentiation
Aspect: biological process
Evidence codes: IC inferred by curator; IMP mutant phenotype; NAS non-traceable author statement; TAS traceable author statement

Genes annotated directly (4):
- SOAT1 (sterol O-acyltransferase 1): involved in, IMP PMID:15353128; NAS PMID:18971559; IMP PMID:8407899
- SOAT2 (sterol O-acyltransferase 2): involved in, TAS PMID:14615411
- TGFB1 (transforming growth factor beta 1): involved in, IC PMID:15219857
- WNT5A (Wnt family member 5A): involved in, IMP (occurs in macrophage) PMID:31512787
